Relations of Homo sapiens ETV4 in curated interaction databases, through Pathway Commons

ETV4 interacts with AIMP1 (IntAct/BioGRID) [PMID 35140242]; APP (BioGRID) [PMID 21832049]; ARID1A (IntAct/BioGRID) [PMID 35140242]; ARID1B (IntAct/BioGRID) [PMID 35140242]; ATXN1 (IntAct/BioGRID) [PMID 23275563]; BCL9 (IntAct/BioGRID) [PMID 35140242]; C7orf50 (IntAct/BioGRID) [PMID 35140242]; CARM1 (IntAct/BioGRID) [PMID 28514442]; CNOT9 (IntAct/BioGRID) [PMID 35140242]; COP1 (IntAct/BioGRID) [PMID 20062082, 21572435, 25117710, 28373072, 35140242, 37689310]; CREBBP (IntAct/BioGRID) [PMID 35140242]; DDB1 (IntAct/BioGRID) [PMID 35140242]; DDX39A (BioGRID) [PMID 32393512]; DET1 (IntAct/BioGRID) [PMID 35140242]; DPF1 (IntAct/BioGRID) [PMID 35140242]; DPF2 (IntAct/BioGRID) [PMID 35140242]; ECH1 (IntAct/BioGRID) [PMID 35140242]; EP300 (IntAct/BioGRID/HPRD) [PMID 14976201, 35140242]; EPAS1 (BioGRID) [PMID 22075993]; ERF (BioGRID) [PMID 33961781]; FLI1 (IntAct/BioGRID) [PMID 35140242]; FLOT1 (IntAct/BioGRID) [PMID 35140242]; FLOT2 (IntAct/BioGRID) [PMID 35140242]; GRPEL1 (IntAct/BioGRID) [PMID 35140242]; HIF1A (BioGRID) [PMID 22075993].
ETV4 interacts with HNRNPUL1 (IntAct/BioGRID) [PMID 35140242]; HOXD4 (IntAct/BioGRID) [PMID 20211142]; HTT (IntAct/BioGRID) [PMID 23275563]; JUN (BioGRID) [PMID 16786139]; KDM2B (IntAct/BioGRID) [PMID 35140242]; KDM6A (IntAct/BioGRID) [PMID 35140242]; KMT2D (IntAct/BioGRID) [PMID 35140242]; LARS1 (IntAct/BioGRID) [PMID 35140242]; MEOX2 (BioGRID) [PMID 32296183]; MID1IP1 (IntAct/BioGRID) [PMID 35140242]; MRPL11 (IntAct/BioGRID) [PMID 35140242]; MRPS12 (IntAct/BioGRID) [PMID 35140242]; NCOA2 (IntAct/BioGRID) [PMID 35140242]; NCOA3 (IntAct/BioGRID) [PMID 35140242]; NCOR2 (IntAct/BioGRID) [PMID 35140242]; NFE2L2 (IntAct/BioGRID) [PMID 32911434]; NOP2 (IntAct/BioGRID) [PMID 35140242]; PAXIP1 (IntAct/BioGRID) [PMID 35140242]; PCGF1 (IntAct/BioGRID) [PMID 35140242]; POLDIP3 (IntAct/BioGRID) [PMID 35140242]; PRR12 (IntAct/BioGRID) [PMID 35140242]; PYGO2 (IntAct/BioGRID) [PMID 35140242]; RSL1D1 (IntAct/BioGRID) [PMID 35140242]; SAE1 (BioGRID) [PMID 19307308]; SEC16A (IntAct/BioGRID) [PMID 35140242].
ETV4 interacts with SKP2 (BioGRID) [PMID 34237211]; SMAD2 (BioGRID) [PMID 21613609]; SMAD4 (IntAct/BioGRID) [PMID 32296183]; SMARCA2 (IntAct/BioGRID) [PMID 35140242]; SMARCD2 (IntAct/BioGRID) [PMID 35140242]; SOST (IntAct/BioGRID) [PMID 22206666]; SRF (HPRD) [PMID 7796532]; SS18 (IntAct/BioGRID) [PMID 35140242]; SSX2 (BioGRID) [PMID 35140242]; SSX2B (BioGRID) [PMID 35140242]; STK11 (BioGRID) [PMID 16912160, 21150337]; TAF7 (DIP) [PMID 7824954]; TFAM (IntAct/BioGRID) [PMID 35140242]; TLE1 (IntAct/BioGRID) [PMID 35140242]; TP63 (BioGRID) [PMID 21150337]; TRIM24 (IntAct/BioGRID) [PMID 35140242]; TRIM25 (BioGRID) [PMID 29117863]; UBA2 (BioGRID) [PMID 19307308]; ZMIZ1 (IntAct/BioGRID) [PMID 35140242]; ZMIZ2 (IntAct/BioGRID) [PMID 35140242]; ZNF609 (IntAct/BioGRID) [PMID 35140242].